Organism: Homo sapiens
Source: ChIP-Atlas target genes
Method: ChIP-seq peaks within 1 kb of the transcription start site, averaged over public experiments; at most 1,000 genes are listed

Genes ranked by mean peak score (17):
RGPD2, RGPD1, MTRNR2L9, MTRNR2L8, MTRNR2L2, MTRNR2L10, MTRNR2L6, MTRNR2L3, MTRNR2L1, MTRNR2L4, MTRNR2L5, MLC1, MTRNR2L7, SCML1, SPACA5B, GNAO1, SLC39A10

Factor: TFAM (transcription factor A, mitochondrial)
